GO term: polynucleotide 3'-phosphatase activity
Species: Mus musculus
Database: Gene Ontology annotations
Description: Catalysis of the reaction: a 3'end (2'-deoxyribonucleotide 3'-phosphate)-DNA + H2O = a 3'-end 2'-deoxyribonucleotide-DNA + phosphate.
Identifier: GO:0046403
Parent terms: is a phosphatase activity
Aspect: molecular function
Evidence codes: IBA biological aspect of ancestor; IEA electronic annotation; ISO sequence orthology; ISS sequence or structural similarity

Genes annotated directly (2):
- Aptx (aprataxin): enables, ISO
- Pnkp (polynucleotide kinase 3'- phosphatase): enables, IEA; ISS; IBA; ISO
